Amacrine cells, Muller glia
Mus musculus, singleCellBase

Papers: Gene regulatory networks controlling vertebrate retinal regeneration
Tissue: Muller glia

Markers, PMID 33004674 (2):
- Tfap2b (transcription factor AP-2 beta)
- Cbln4 (cerebellin 4 precursor protein)
